Metabotropic glutamate receptor 5 (mGluR5)
Therapeutic Target Database, clinical trial target

Gene: GRM5
Synonyms: MGLUR5; GPRC1E
Class: GPCR glutamate
Function: G-protein coupled receptor for glutamate. Ligand binding causes a conformation change that triggers signaling via guanine nucleotide-binding proteins (G proteins) and modulates the activity of down-stream effectors. Signaling activates a phosphatidylinositol-calcium second messenger system and generates a calcium-activated chloride current. Plays an important role in the regulation of synaptic plasticity and the modulation of the neural network activity.

Drugs by highest clinical status
Phase 2/3: AFQ056 (modulator); ADX-48621 (modulator)
Phase 2: RG-7090 (antagonist); STX-107 (antagonist); ADX10059 (modulator)
Phase 1/2: McN3377 (modulator)
Phase 1: MK-3328 (modulator); [3H]fenobam (modulator (allosteric modulator)); RG7342 (agonist); BMS-984923; BMS‐984923
Patented: Pyrrolidine derivative 3; Ethynyl compound 7 (modulator); Imidazopyridine and triazolopyridine compound 1 (modulator); Pyrrolidine derivative 4; Ethynyl compound 6 (modulator); Ethynyl compound 5 (modulator); Bicarboxylic and tricarboxylic ethynyl derivative 3 (modulator); Pyrazolopyrimidine derivative 2 (modulator); Ethynyl compound 3 (modulator); Tetra-hydro-pyrazolopyrazine derivative 1 (modulator); Tetra-hydro-pyrazolopyrazine derivative 3 (modulator); Imidazopyridine and triazolopyridine compound 3 (modulator); Central azetidine derivative 1; Diazepinone derivative 1 (modulator); Bicarboxylic and tricarboxylic ethynyl derivative 2 (modulator); Heterocyclic derivative 2 (modulator); Pyrazolopyrimidine derivative 6 (modulator); Tetra-hydro-oxazolopyridine derivative 5 (modulator); Pyridine derivative 16 (modulator); Pyrazolopyrimidine derivative 4 (modulator); Heterocyclic derivative 1 (modulator); Tetra-hydro-pyrazolopyrazine derivative 5 (modulator); Bicyclic heteroaryl carboxamide analog 1 (modulator); Pyridine derivative 13 (modulator); Tetra-hydro-pyrazolopyrazine derivative 2 (modulator); Diazepinone derivative 4 (modulator); Pyridine derivative 15 (modulator); Pyrrolidine derivative 1; PMID28067079-Compound-98 (modulator); 6-aryl-imidazopyridine and 6-aryl-triazolopyridine carboxamide analog 1 (modulator); 2-(substituted ethynyl)quinoline derivative 4 (antagonist); Ethynyl compound 1 (modulator); Diazepinone derivative 5 (modulator); Pyrazolopyrimidine derivative 3 (modulator); N-alkylamide derivative 1 (modulator); Pyridine derivative 12 (modulator); Imidazopyridine and triazolopyridine compound 4 (modulator); Tetra-hydro-oxazolopyridine derivative 3 (modulator); Pyrazolopyrimidine derivative 5 (modulator); PMID28067079-Compound-97 (modulator); Heterocyclic derivative 3 (modulator); 2-(substituted ethynyl)quinoline derivative 2 (antagonist); Bicarboxylic and tricarboxylic ethynyl derivative 1 (modulator); Diazepinone derivative 2 (modulator); Bicyclic heteroaryl carboxamide analog 3 (modulator); Imidazopyridine and triazolopyridine compound 2 (modulator); Ethynyl compound 4 (modulator); N-alkylamide derivative 2 (modulator); 2-(substituted ethynyl)quinoline derivative 1 (antagonist); Pyrrolidine derivative 5; Diazepinone derivative 3 (modulator); Bicyclic heteroaryl carboxamide analog 2 (modulator); Central azetidine derivative 2; Pyrrolidine derivative 2; Tetra-hydro-oxazolopyridine derivative 4 (modulator); Pyrazolopyrimidine derivative 1 (modulator); 6-aryl-imidazopyridine and 6-aryl-triazolopyridine carboxamide analog 3 (modulator); PMID28067079-Compound-95 (modulator); Pyridine derivative 17 (modulator); Pyridine derivative 14 (modulator)
Patented: Tetra-hydro-pyrazolopyrazine derivative 4 (modulator); Imidazo[1,2-a]pyridine derivative 1 (modulator); Ethynyl compound 2 (modulator); 6-aryl-imidazopyridine and 6-aryl-triazolopyridine carboxamide analog 2 (modulator); 2-(substituted ethynyl)quinoline derivative 3 (antagonist); Tetra-hydro-oxazolopyridine derivative 6 (modulator); Tetra-hydro-oxazolopyridine derivative 2 (modulator); Tetra-hydro-oxazolopyridine derivative 1 (modulator)
Discontinued in Phase 2: AZD2516 (antagonist); AZD2066 (antagonist)
Terminated: LY525327 (antagonist); LY467711 (antagonist)
Investigative: VU0463841 (modulator (allosteric modulator)); LSN2814617 (modulator (allosteric modulator)); PMID21757343C30 (modulator (allosteric modulator)); 7-m-tolyl-1,6-naphthyridine (inhibitor); 3-(4-Pyridin-2-yl-imidazol-1-yl)-benzonitrile (inhibitor); 2-methyl-4-(2-thienylethynyl)thiazole (inhibitor); 3-(6-fluoroquinazolin-4-ylamino)benzonitrile (inhibitor); 3-[(5-ethyl-2-methyl-4-thiazolyl)ethynyl]pyridine (inhibitor); 2-(2-Methyl-thiazol-4-ylethynyl)-pyridine (inhibitor); 6-bromo-N-(3-bromophenyl)quinazolin-4-amine (inhibitor); 2-methyl-7-m-tolylquinoline (inhibitor); 2-Benzoxy-5-(2-methylquinolin-7-yl)benzonitrile (inhibitor); 2-benzyloxy-7,8-dihydro-6H-quinolin-5-one (inhibitor); 4-(2-Methyl-thiazol-4-ylethynyl)-pyridine (inhibitor); VU0424465 (modulator (allosteric modulator)); 4-(3-pyridylethynyl)-2-thiazolylamine (inhibitor); RTI-4229-982 (antagonist); 2-(3-(2-methylquinolin-7-yl)phenyl)acetonitrile (inhibitor); 4-(3-chlorophenylethynyl)-2-methylthiazole (inhibitor); 3-(1,8-naphthyridin-2-yl)benzonitrile (inhibitor); N-(3-chlorophenyl)-3-cyano-5-fluorobenzamide (inhibitor); 3-(1-Pyridin-2-yl-1H-pyrazol-3-yl)-benzonitrile (inhibitor); Br-5MPEPy (modulator (allosteric modulator)); 2-Cyclohexylethynyl-pyridine (inhibitor); 6-bromo-N-(3-fluorophenyl)quinazolin-4-amine (inhibitor); 7-(4-methoxyphenyl)-2-methylquinoline (inhibitor); 2-(3-chlorophenyl)-7-methyl-1,8-naphthyridine (inhibitor); VU0361747 (modulator (allosteric modulator)); 1-(3-(2-methylquinolin-7-yl)phenyl)ethanone (inhibitor); ACDPP (antagonist); 3-cyano-5-fluoro-N-(3-fluorophenyl)benzamide (inhibitor); 7-(2-methoxyphenyl)-2-methylquinoline (inhibitor); VU0357121 (modulator (allosteric modulator)); 3-chloro-N-(4-methylthiazol-2-yl)benzamide (inhibitor); 2-ethynyl-4-(3-fluorophenylethynyl)thiazole (inhibitor); 2-(2-methylquinolin-7-yl)benzonitrile (inhibitor); 3-chloro-N-(6-chloropyridin-2-yl)benzamide (inhibitor); 5-[(2-methyl-4-thiazolyl)ethynyl]pyrimidine (inhibitor); 4-Biphenyl-4-ylethynyl-2-methyl-thiazole (inhibitor); PMID23374867C24 (modulator (allosteric modulator)); 3-(3-methylphenylethynyl)-5-methyl[1,2,4]triazine (inhibitor); GRN-529 (modulator); 3-cyano-N-(3-ethynylphenyl)-5-fluorobenzamide (inhibitor); alloswitch-1 (modulator (allosteric modulator)); 2-(4-(3-chlorophenyl)but-1-ynyl)-6-methylpyridine (inhibitor); N-(3-acetamidophenyl)-3-chlorobenzamide (inhibitor); 7-(3-methoxyphenyl)-2-methyl-1,6-naphthyridine (inhibitor); 2-(3-chlorobenzyloxy)-6-chloroisonicotinonitrile (inhibitor); 4-(3-methoxyphenylethynyl)-2-methylthiazole (inhibitor); 2-Phenyl-5-(2-methylthiazol-4ylethynyl)pyridine (inhibitor); 7-(4,6-dimethoxypyrimidin-2-yl)-2-methylquinoline (inhibitor); 5-(2-methylquinolin-7-yl)isophthalonitrile (inhibitor); 6-fluoro-N-m-tolylquinazolin-4-amine (inhibitor); 2-phenyl-1,8-naphthyridine (inhibitor); VU0240382 (modulator (allosteric modulator)); 3-cyano-5-fluoro-N-m-tolylbenzamide (inhibitor); 3-(2-methylquinolin-7-yl)phenol (inhibitor); 2-Cyclopent-1-enylethynyl-pyridine (inhibitor); LSN2463359 (modulator (allosteric modulator)); 7-(3-fluorophenyl)-2-methylquinoline (inhibitor)
Investigative: SIB-1757 (inhibitor); N-(6-methylpyridin-2-yl)biphenyl-3-carboxamide (inhibitor); 4-(2-methoxyphenylethynyl)-2-methylthiazole (inhibitor); 7-(4-methoxypyrimidin-2-yl)-2-methylquinoline (inhibitor); 2-methyl-6-(5-phenylpent-1-ynyl)pyridine (inhibitor); 3-(3,4-dimethylphenyl)-1,5-naphthyridine (inhibitor); 3-methoxy-5-(2-methylquinolin-7-yl)benzonitrile (inhibitor); 4-cyano-N-(1,3-diphenyl-1H-pyrazol-5-yl)benzamide (inhibitor); PTeB (modulator (allosteric modulator)); 2-methyl-7-(pyridin-3-yl)quinoline (inhibitor); 2-bromo-4-(3-fluorophenylethynyl)thiazole (inhibitor); 3-bromo-5-[(2-methyl-4-thiazolyl)ethynyl]pyridine (inhibitor); 3-chloro-N-(3-isobutyramidophenyl)benzamide (inhibitor); CPPHA (modulator (allosteric modulator)); 2-(3-(3-methoxyphenoxy)prop-1-ynyl)pyridine (inhibitor); 3-iodo-N-(6-methylpyridin-2-yl)benzamide (inhibitor); 5PAM523 (modulator (allosteric modulator)); PMID20809633C29b (modulator (allosteric modulator)); 2-Methyl-4-phenylethynyl-thiazole (inhibitor); 2-[(2-methyl-4-thiazolyl)ethynyl]pyrazine (inhibitor); N-(1,4-diphenyl-1H-pyrazol-5-yl)benzamide (inhibitor); 3-(3-(3-chlorobenzyloxy)-5-methylphenyl)pyridine (inhibitor); 3-(2-Pyridin-2-yl-2H-tetrazol-5-yl)-benzonitrile (inhibitor); 3-[(2-methyl-4-thiazolyl)ethynyl]benzamide (inhibitor); 2-(3,5-dimethoxyphenyl)-1,8-naphthyridine (inhibitor); 3-bromo-5-(2-methylquinolin-7-yl)benzonitrile (inhibitor); 2-methyl-7-m-tolyl-1,6-naphthyridine (inhibitor); CHPG (agonist); 5-(phenylethynyl)pyrimidine (inhibitor); 2-m-tolyl-1,8-naphthyridine (inhibitor); 3-[(2,5-dimethyl-4-thiazolyl)ethynyl]pyridine (inhibitor); 3-cyano-N-(6-ethylpyridin-2-yl)-5-fluorobenzamide (inhibitor); 7-bromo-N-(3-bromophenyl)isoquinolin-1-amine (inhibitor); 3-methoxy-N-(6-methylpyridin-2-yl)benzamide (inhibitor); 3-methyl-5-(2-methylquinolin-7-yl)benzonitrile (inhibitor); VU-1545 (modulator (allosteric modulator)); N-(3-chlorophenyl)-6-methoxyquinazolin-4-amine (inhibitor); 2-(3-bromophenyl)-7-methylpyrido[2,3-d]pyrimidine (inhibitor); 2-methyl-4-(m-tolylethynyl)thiazole (inhibitor); PMID16439120C20 (modulator (allosteric modulator)); VU0404251 (modulator (allosteric modulator)); 5-Biphenyl-4-ylethynyl-pyrimidine (inhibitor); SP203 (modulator (allosteric modulator)); 2-(3,5-difluorophenyl)-7-methyl-1,8-naphthyridine (inhibitor); VU0366058 (modulator (allosteric modulator)); 3-(2-methylbenzo[d]thiazol-5-yl)benzonitrile (inhibitor); VU0364289 (modulator (allosteric modulator)); 2-methyl-7-m-tolyl-1,8-naphthyridine (inhibitor); N-(2-phenylimidazo[1,2-a]pyridin-3-yl)benzamide (inhibitor); 2-Chloro-5-(2-methylquinolin-7-yl)nicotinonitrile (inhibitor); PMID15686941C13 (modulator (allosteric modulator)); PMID17723296C18 (modulator (allosteric modulator)); PMID15482908C8 (modulator (allosteric modulator)); 6-phenylethynyl-nicotinic acid methyl ester (inhibitor); 7-(3-methoxyphenyl)-2-methylquinoline (inhibitor); N-(1,3-diphenyl-1H-pyrazol-5-yl)benzamide (inhibitor); 3-chloro-5-(2-methylquinolin-7-yl)benzonitrile (inhibitor); 2-Cyclohex-1-enylethynyl-pyridine (inhibitor); PMID14697765C16a (modulator (allosteric modulator)); PMID23434029C41 (modulator (allosteric modulator))
Investigative: 2-methyl-6-(3-(phenylthio)prop-1-ynyl)pyridine (inhibitor); 3-cyano-N-(6-methylpyridin-2-yl)benzamide (inhibitor); N-[4-(3-pyridylethynyl)-2-thiazolyl]acetamide (inhibitor); 3-[(2-methyl-4-thiazolyl)ethynyl]-5-vinylpyridine (inhibitor); 2-(pyridin-2-yl)-4-(m-tolylthio)pyrimidine (inhibitor); 3-(1-Pyridin-2-yl-1H-pyrrol-3-yl)-benzonitrile (inhibitor); 2-(3-(benzyloxy)phenyl)isoindoline-1,3-dione (inhibitor); 2-(phenylethynyl)pyrimidine (inhibitor); N-(3-(3-cyanobenzamido)phenyl)-2-methoxybenzamide (inhibitor); 3-cyano-N-(1,3-diphenyl-1H-pyrazol-5-yl)benzamide (inhibitor); 2-chloro-N-(3-(3-chlorobenzamido)phenyl)benzamide (inhibitor); PMID19931453C16m (modulator (allosteric modulator)); 2-methyl-6-(3-(p-tolyloxy)prop-1-ynyl)pyridine (inhibitor); 3-(4-Pyridin-2-yl-pyrazol-1-yl)-benzonitrile (inhibitor); 3-hydroxy-5-(2-methylquinolin-7-yl)benzonitrile (inhibitor); 3-ethoxy-5-(2-methylquinolin-7-yl)benzonitrile (inhibitor); 5-methyl-3-phenylethynyl[1,2,4]triazine (inhibitor); BOMA (modulator (allosteric modulator)); 3-cyano-N-(1,4-diphenyl-1H-pyrazol-5-yl)benzamide (inhibitor); 3-[(6-Methylpyridin-2-yl)ethynyl]benzonitrile (inhibitor); PMID21927650C18 (modulator (allosteric modulator)); 3-cyano-5-fluoro-N-phenylbenzamide (inhibitor); 3,3'-difluorobenzaldazine (modulator (allosteric modulator)); 2-(3-bromophenyl)pyrido[2,3-d]pyrimidine (inhibitor); 2-phenylethynyl-5,6,7,8-tetrahydro-quinoline (inhibitor); 2-(3-bromophenyl)-7-methyl-1,8-naphthyridine (inhibitor); 3-(1-Pyridin-2-yl-1H-pyrazol-4-yl)-benzonitrile (inhibitor); (3-(2-methylquinolin-7-yl)phenyl)methanol (inhibitor); 7-methyl-2-phenylpyrido[2,3-d]pyrimidine (inhibitor); 5-(2-Methylquinolin-7-yl)-2-phenylnicotinonitrile (inhibitor); 3-isobutoxy-5-(2-methylquinolin-7-yl)benzonitrile (inhibitor); 5-(2-m-tolylethynyl)pyrimidine (inhibitor); 4-(2-(3-fluorophenyl)ethynyl)-2-methylthiazole (inhibitor); N-cyclopentyl-6-(2-phenylethynyl)nicotinamide (inhibitor); 3-(5-Pyridin-2-yl-tetrazol-2-yl)-benzonitrile (inhibitor); 4-(4-chlorophenylthio)-2-(pyridin-2-yl)pyrimidine (inhibitor); 2-methyl-6-(4-phenylbut-1-ynyl)pyridine (inhibitor); ADX-63365 (modulator); 3-Phenyl-1-(2-methylthiazol-4-ylethynyl)benzene (inhibitor); 6-bromo-N-m-tolylquinazolin-4-amine (inhibitor); 3-(3-Pyridin-2-yl-pyrrol-1-yl)-benzonitrile (inhibitor); 2-methyl-4-(3-thienylethynyl)thiazole (inhibitor); [3H]methoxy-PEPy (modulator (allosteric modulator)); 3-biphenyl-4-ylethynyl-5-methyl-[1,2,4]triazine (inhibitor); PMID21295468C47 (modulator (allosteric modulator)); 3-methoxy-5-(1,6-naphthyridin-7-yl)benzonitrile (inhibitor); GSK-2210875 (antagonist); 5-(2-(4-fluoro-3-methylphenyl)ethynyl)pyrimidine (inhibitor); 5-(2-Methylquinolin-7-yl)-2-phenylbenzonitrile (inhibitor); PMID15482906C10 (modulator (allosteric modulator)); 2-(m-tolylethynyl)pyrimidine (inhibitor); 3-(1,5-naphthyridin-3-yl)benzonitrile (inhibitor); 5-(2-(3,5-difluorophenyl)ethynyl)pyrimidine (inhibitor); PMID16439120C26 (modulator (allosteric modulator)); 2-methyl-6-(4-phenylpent-1-ynyl)pyridine (inhibitor); 2-ethoxy-5-(m-tolylethynyl)pyrimidine (inhibitor); 5-(2-methylquinolin-7-yl)nicotinonitrile (inhibitor); VU0285683 (modulator (allosteric modulator)); 3-[(2-methyl-4-thiazolyl)ethynyl]benzonitrile (inhibitor); 4-(2-(4-fluorophenyl)ethynyl)-2-methylthiazole (inhibitor)
Investigative: CPPZ (modulator (allosteric modulator)); [14C]MTEP (modulator (allosteric modulator)); 7-methyl-2-m-tolylpyrido[2,3-d]pyrimidine (inhibitor); 2-methyl-7-phenyl-1,8-naphthyridine (inhibitor); 3-methoxy-5-(1,5-naphthyridin-3-yl)benzonitrile (inhibitor); 3-(2-methylquinolin-7-yl)benzonitrile (inhibitor); SIB-1893 (inhibitor); 4-(3-bromophenoxy)-6-chloroquinazoline (inhibitor); 5-((6-Methylpyridin-2-yl)ethynyl)nicotinonitrile (inhibitor); 2-phenylethynyl-7,8-dihydro-6H-quinolin-5-one (inhibitor); 3-(3-bromophenylethynyl)-5-methyl[1,2,4]triazine (inhibitor); 7-(3-fluoro-5-methylphenyl)-1,6-naphthyridine (inhibitor); 3-fluoro-5-(1,6-naphthyridin-7-yl)benzonitrile (inhibitor); 7-(3,5-dimethoxyphenyl)-1,6-naphthyridine (inhibitor); 5-MPEP (modulator (allosteric modulator)); 4-(3-chlorophenylthio)-2-(pyridin-2-yl)pyrimidine (inhibitor); 3-nitro-N-(1,3-diphenyl-1H-pyrazol-5-yl)benzamide (inhibitor); 4-(3-bromophenylthio)-2-(pyridin-2-yl)pyrimidine (inhibitor); 3-fluoro-5-(2-methylquinolin-7-yl)benzonitrile (inhibitor); 3-chloro-N-(6-methylpyridin-2-yl)benzamide (inhibitor); [3H]methoxymethyl-MTEP (modulator (allosteric modulator)); 6-(4-chlorophenylamino)-N,N-diethylnicotinamide (inhibitor); PMID23434029C53 (modulator (allosteric modulator)); 4-(3-fluorophenylethynyl)-2-thiazolylamine (inhibitor); 3-cyano-N-(3-ethylphenyl)-5-fluorobenzamide (inhibitor); CTEP (antagonist); VU0092273 (modulator (allosteric modulator)); 7-(3-(methoxymethyl)phenyl)-2-methylquinoline (inhibitor); 4-Biphenyl-2-ylethynyl-2-methyl-thiazole (inhibitor); (E)-3-[2-(2-methyl-4-thiazolyl)vinyl]pyridine (inhibitor); 2-Methyl-4-o-tolylethynyl-thiazole (inhibitor); 5-(3-chlorophenylethynyl)-5-methyl[1,2,4]triazine (inhibitor); N-(3-chlorophenyl)-6-fluoroquinazolin-4-amine (inhibitor); N-(3-chlorophenyl)-6-nitroquinazolin-4-amine (inhibitor); 2-methyl-7-phenylquinoline (inhibitor); 3-(3-Pyridin-2-yl-pyrazol-1-yl)-benzonitrile (inhibitor); N-(6-methylpyridin-2-yl)-6-phenylnicotinamide (inhibitor); PMID14697765C11a (modulator (allosteric modulator)); 2-(3,5-dichlorophenyl)pyrido[2,3-d]pyrimidine (inhibitor); 5-(2-(3-chlorophenyl)ethynyl)pyrimidine (inhibitor); 3-bromo-N-(6-methylpyridin-2-yl)benzamide (inhibitor); 4-(3,5-difluorophenylethynyl)-2-methylthiazole (inhibitor); PMID23357634C24d (modulator (allosteric modulator)); 3-[(2-methyl-4-thiazolyl)ethynyl]phenol (inhibitor); PMID20598884C8 (modulator (allosteric modulator)); 3-methyl-N-(6-methylpyridin-2-yl)benzamide (inhibitor); PMID17189691C42 (modulator (allosteric modulator)); PMID17936624C36 (modulator (allosteric modulator)); 3-(7-methyl-1,8-naphthyridin-2-yl)benzonitrile (inhibitor); 2-(3,4-dimethylphenyl)-1,8-naphthyridine (inhibitor); 7-(3-chlorophenyl)-2-methylquinoline (inhibitor); 3-cyano-5-fluoro-N-(pyridin-2-yl)benzamide (inhibitor); 2-phenylethynyl-5,6,7,8-tetrahydro-quinolin-5-ol (inhibitor); N-(6-methylpyridin-2-yl)-5-phenylpicolinamide (inhibitor); 3-m-tolyl-1,5-naphthyridine (inhibitor); 5-Chloro-2-(2-methylquinolin-7-yl)benzonitrile (inhibitor); M-5MPEP (modulator (allosteric modulator)); (3-Ethoxy-pyridin-2-yl)-pyridin-2-yl-amine (inhibitor); VU0360172 (modulator (allosteric modulator)); 5-(2-(2,5-dimethylphenyl)ethynyl)pyrimidine (inhibitor)
Investigative: 3-cyano-N-(3-cyanophenyl)-5-fluorobenzamide (inhibitor); 4-(2-fluorophenylethynyl)-2-methylthiazole (inhibitor); 7-(4,6-dimethylpyrimidin-2-yl)-2-methylquinoline (inhibitor); 2-Methyl-4-p-tolylethynyl-thiazole (inhibitor); NCFP (modulator (allosteric modulator)); [3H]resolvin E1 (modulator (allosteric modulator)); ibotenate (agonist); 6-bromo-N-(3-chlorophenyl)quinazolin-4-amine (inhibitor); N-(3-bromophenyl)-6-fluoroquinazolin-4-amine (inhibitor); LY-3390334 (modulator); (E)-1-Adamantan-1-yl-3-quinolin-3-yl-propenone (inhibitor); 3,5-DHPG (agonist); 6-chloro-N-(3-chlorophenyl)quinazolin-4-amine (inhibitor); 3-methoxy-N-(4-methylthiazol-2-yl)benzamide (inhibitor); (S)-(+)-CBPG (agonist); (S)-4CPG (antagonist); N-(3-bromophenyl)-6-chloroquinazolin-4-amine (inhibitor); (S)-3HPG (agonist); 2-methyl-6-(phenylethynyl)pyridine (inhibitor); (S)-4C3HPG (antagonist); (+)-MCPG (antagonist); (1S,3R)-ACPD (agonist); [3H]quisqualate (inhibitor); L-CCG-I (agonist)
